GO term: nitrogen utilization
Species: Aspergillus nidulans FGSC A4
Database: Gene Ontology annotations
Description: A series of processes that forms an integrated mechanism by which a cell or an organism detects the depletion of primary nitrogen source, usually ammonia, and then activates genes to scavenge the last traces of the primary nitrogen source and to transport and metabolize alternative nitrogen sources. The utilization process begins when the cell or organism detects nitrogen levels, includes the activation of genes whose products detect, transport or metabolize nitrogen-containing substances, and ends when nitrogen is incorporated into the cell or organism's metabolism.
Identifier: GO:0019740
Parent terms: is a response to nutrient levels; is a intracellular nitrogen homeostasis
Child terms with annotated genes: ammonia assimilation cycle (3)
Aspect: biological process
Evidence codes: IMP mutant phenotype

Genes annotated directly (3):
- ANIA_02944 (nitrogen regulatory coactivator tamA): acts upstream of or within, IMP PMID:8655534
- ANIA_07463 (ammonium permease meaA): acts upstream of or within, IMP PMID:12455974
- ANIA_01181 (ammonium permease MEP2): acts upstream of or within, IMP PMID:12455974

Further genes annotated to more specific terms (3):
- ANIA_05134 (glutamate synthase (NADH))
- ANIA_07451 (glutamate dehydrogenase (NAD(+)))
- glnA (glutamate--ammonia ligase)
